USP24
Homo sapiens, Enrichr library BioPlex 2017

Set type: proteins that physically interact with the named protein or belong to its complex
Resource: http://bioplex.hms.harvard.edu/

Genes (10):
SUV39H1, LYPD3, NCS1, HIF1AN, RP2, BMX, CPNE2, RHOJ, CHRM4, VIPR2
